Organism: Drosophila melanogaster
Source: FlyBase phenotype annotations (phenotypic class, or the anatomical structure affected)

Genes whose perturbation gives this phenotype (1):
- hh (hedgehog): hh<αTub84B.PB> PMID:27747421

Phenotype: ejaculatory bulb apodeme
Sclerotized rod-like apodeme on the upper side of the ejaculatory bulb of the adult male genitalia.
Identifier: FBbt:00004963
Synonyms: skeletal rod
Parent terms: is a adult apodeme; is a male-specific anatomical entity; part of ejaculatory bulb
